Organism: Homo sapiens
Source: Enrichr library ARCHS4 IDG Coexp
Set type: genes whose expression correlates most with the named gene across public RNA-seq samples
Resource: http://amp.pharm.mssm.edu/archs4

Genes (299):
AASS, ABHD12B, AC022182.2, ADAM10, ADAM19, ADNP, AEBP2, AGO1, AK4, ANKRD10, ANKRD40, ANP32E, API5, ARF6, ATIC, AURKB, BAG4, BARD1, BCAT1, BCCIP, BEND3, BIRC5, BRCA2, BROX, BTF3L4,
BUB1, BUB1B, BUB3, BZW1, C13orf42, C18orf54, C6orf62, CACUL1, CAPZA1, CASP2, CBX5, CCNB1, CCNB2, CCNG1, CCT4, CCT5, CCT6A, CCT8, CDC123, CDC6, CDK1, CDK7, CDV3, CENPE, CENPN,
CENPU, CHEK1, CIP2A, CKAP5, CNOT1, CNOT9, COLGALT1, CRIPTO, CRIPTO3, CSE1L, CSNK1A1, CSNK2A1, CSTF1, CTC-359D24.3, CTTN, CXADR, DAAM1, DCAF13, DCLRE1C, DCP2, DCUN1D1, DEPDC1B, DHX33, DIAPH3, DKC1,
DNAJA2, DNAJC3, DNMT3A, DPPA4, DPYSL2, EAF1, EIF1AD, EIF2S1, EIF2S3, EIF3E, EIF3I, EIF4E, ELOVL6, EML4, ENAH, ERCC6L, ETNK1, EXO1, EYA3, FAM234B, FANCD2, FANCI, FDFT1, G3BP1, GAN,
GART, GDI2, GINS1, GMPS, GTF2E1, GTF2IP9, GTPBP4, H2AZ1, HAS2, HAT1, HAUS1, HAUS6, HBS1L, HEATR1, HELLS, HJURP, HNRNPA1, HNRNPA2B1, HNRNPH1, HSP90AB1, HSPD1, HYCC1, IARS1, IDH1, IGDCC4,
IGF2BP1, IGF2BP3, ILF2, ING3, INO80D, KIF20B, KIF23, KNTC1, KPNA2, KPNA6, L1TD1, LARP4B, LCLAT1, LDHB, LYPLA1, MAD2L1, MAK16, MAPK1IP1L, MAPK6, MELK, METAP1, MIER1, MIMS1, MIS18A, MMS22L,
MORF4L1, MRPL39, MRPL42, MSH2, MTA3, MTAP, MTHFD2, MTPAP, NAA15, NAA25, NAE1, NANOG, NASP, NCAPG, NOLC1, NONO, NPM1, NR6A1, NUP155, NUP43, NUP50, NUTF2, OPN1SW, ORC1, ORC3,
PAFAH1B2, PAICS, PAN3, PCNP, PHACTR2, PHC1, POGZ, PPAT, PPP1CB, PPP6R3, PRDX3, PRPF40A, PRTG, PSAT1, PSMA3, PSMB5, PSMD11, PSMD12, PSMD14, PTBP2, RAD54B, RAN, RAP2B, RAP2C, RARS1,
RBBP4, REST, RFWD3, RO60, RP11-240B13.2, RP11-478C6.5, RP11-611O2.3, RRP15, RSL1D1, RTCB, SAE1, SALL4, SAR1A, SBNO1, SEH1L, SERINC5, SET, SGPL1, SHISA2, SINHCAF, SKA3, SKIDA1, SKIL, SLC16A1, SLC25A5,
SLC30A7, SLC35F2, SLC39A10, SLX4IP, SMARCC1, SMU1, SNRNP40, SNRPA1, SRSF10, SRSF3, SRSF6, SSB, STIL, STRN3, SUMO1, SUPT16H, SYNCRIP, TBL1XR1, TCF7L2, TERF1, TGFBR1, TGIF1, TGIF2, THRAP3, TIMCC,
TJP1, TLK1, TMEM209, TMEM33, TMEM41B, TMEM97, TMTC3, TMX1, TOR1AIP2, TP53BP1, TRA2A, TRIAP1, TRIM5, TRIM59, TSPYL1, TSR1, TTC39C, TTK, TXLNA, UBA6, UBE2G1, UBE2V1, USP22, USP31, USP44,
VRK1, VSIG10, WDHD1, WDR12, WDR43, WDR75, WNT3, WTAP, XPO5, XRCC5, YWHAE, YWHAZ, ZC3H4, ZFP42, ZFX, ZIC2, ZNF121, ZNF146, ZNF207, ZNF286A, ZNF714, ZNF732, ZNF814, ZWILCH

Gene list: CSNK2A2 IDG kinase ARCHS4 coexpression
